# histone deacetylase complex

Organism: Arabidopsis thaliana
Source: Gene Ontology annotations
Aspect: cellular component
Evidence codes: IBA biological aspect of ancestor; IDA direct assay; IEA electronic annotation; IPI physical interaction

A protein complex that possesses histone deacetylase activity.

Genes annotated directly (25):
- AT1G09040 (arginine-glutamic acid dipeptide repeat protein): part of, IDA PMID:34144927
- AT1G55050 (uncharacterized protein): part of, IDA PMID:34144927
- AT4G11400 (ARID/BRIGHT DNA-binding, ELM2 domain and myb-like DNA-binding domain-containing protein): part of, IDA PMID:34144927; IBA
- AT1G20910 (ARID/BRIGHT DNA-binding domain-containing protein): part of, IDA PMID:34144927
- MBD4 (methyl-CPG-binding domain 4): part of, IDA PMID:34144927; IBA; IEA
- HD1 (histone deacetylase 1): part of, IPI with SNL6, SNL3, SNL5, SNL4 PMID:26704384; IBA; IEA
- AT1G05410 (CDPK adapter, putative (DUF1423)): part of, IDA PMID:34144927
- AT2G46040 (ARID/BRIGHT AND ELM2 DNA-binding domain-containing protein): part of, IPI with HDA08 PMID:25057814; IDA PMID:34144927; IBA
- TDX (tetraticopeptide domain-containing thioredoxin): part of, IDA PMID:34144927; IBA; IEA
- FVE (Transducin family protein / WD-40 repeat family protein): part of, IDA PMID:34144927
- HDA05 (histone deacetylase 5): part of, IDA PMID:25922987; IBA
- AT1G09050 (arginine-glutamic acid dipeptide repeat protein): part of, IDA PMID:34144927
- AT1G26620 (T-box transcription factor, putative (DUF863)): is active in, IPI with HD1 PMID:40295864
- AT1G13940 (T-box transcription factor, putative (DUF863)): is active in, IPI with HD1 PMID:40295864
- AT2G03470 (ELM2 domain-containing protein): part of, IDA PMID:34144927; IBA
- AT1G13880 (ELM2 domain-containing protein): part of, IDA PMID:34144927; IBA
- MBD12 (methyl-CPG-binding domain 12): part of, IBA; IEA
- AT3G55350 (PIF / Ping-Pong family of plant transposase): part of, IDA PMID:34144927
- MBD02 (methyl-CPG-binding domain protein 02): part of, IDA PMID:34144927; IBA; IEA
- HDA6 (histone deacetylase 6): part of, IBA; IEA
- AT1G76510 (ARID/BRIGHT DNA-binding domain-containing protein): part of, IDA PMID:34144927
- MBD1 (methyl-CPG-binding domain 1): part of, IDA PMID:34144927; IBA; IEA
- AT1G69360 (T-box transcription factor, putative (DUF863)): is active in, IPI with HD1 PMID:40295864
- HIP1 (HSP70-interacting protein 1): part of, IDA PMID:34144927; IBA; IEA
- AT2G47820 (arginine-glutamic acid dipeptide repeat protein): part of, IDA PMID:34144927

Genes annotated directly: part of, IBA (24):
- MBD5 (methyl-CPG-binding domain protein 5)
- AT1G27240 (Paired amphipathic helix (PAH2) superfamily protein)
- AT3G24260 (paired amphipathic helix Sin3-like protein)
- SNL4 (SIN3-like 4)
- MBD7 (methyl-CPG-binding domain 7)
- MBD3 (methyl-CPG-binding domain 3)
- HDA18 (histone deacetylase of the RPD3/HDA1 superfamily 18)
- HDA15 (histone deacetylase 15)
- AT3G28870 (paired amphipathic helix SIN3-like protein)
- HOS15 (WD-40 repeat family protein)
- SNL5 (SIN3-like 5)
- MBD6 (methyl-CPG-binding domain 6)
- HDA9 (histone deacetylase 9)
- SNL6 (paired amphipathic helix Sin3-like protein)
- SNL3 (SIN3-like 3)
- AT1G26580 (ELM2 domain protein)
- SNL2 (SIN3-like 2)
- HDA7 (histone deacetylase7)
- AT3G24093 (Paired amphipathic helix (PAH2) superfamily protein)
- HDA14 (histone deacetylase 14)
- AT1G24220 (paired amphipathic helix repeat-containing protein)
- HDA2 (histone deacetylase 2)
- AT1G19330 (histone deacetylase complex subunit)
- SNL1 (SIN3-like 1)

Further genes annotated to more specific terms (17):
- RIN1 (P-loop containing nucleoside triphosphate hydrolases superfamily protein)
- MBD9 (methyl-CPG-binding domain 9)
- SWC2 (DNA binding protein SWC2)
- AT3G49830 (P-loop containing nucleoside triphosphate hydrolases superfamily protein)
- SEF (HIT-type Zinc finger family protein)
- AT2G17930 (Phosphatidylinositol 3- and 4-kinase family protein with FAT domain-containing protein)
- PIE1 (SNF2 domain-containing protein / helicase domain-containing protein)
- ARP4 (actin-related protein 4)
- AT4G36080 (phosphotransferases/inositol or phosphatidylinositol kinase)
- AT2G47210 (myb-like transcription factor family protein)
- AT1G70030 (Paired amphipathic helix (PAH2) superfamily protein)
- AT5G08450 (zinc finger CCCH domain protein)
- CHR11 (chromatin-remodeling protein 11)
- ARP6 (actin-related protein 6)
- AT1G24200 (Paired amphipathic helix (PAH2) superfamily protein)
- AT5G67630 (P-loop containing nucleoside triphosphate hydrolases superfamily protein)
- GAS41 (YEATS family protein)

Identifier: GO:0000118
Synonyms: HDAC complex
Parent terms: is a nuclear protein-containing complex; is a catalytic complex; part of nucleoplasm
Child terms with annotated genes: Swr1 complex (14); NuRD complex (2); Sin3-type complex (11)
